Organism: Homo sapiens
Source: Harmonizome dataset GeneSigDB Published Gene Signatures
Set type: PubMedID
Association: gene-PubMedID associations by PubMedID of publication reporting gene signature
Measurement: association by data aggregation

Genes (54):
SMARCA4, GHR, RPS7, MCM3, CDK7, RFC4, CHD9, BDH2, RIDA, SLC27A2, SORBS2, NAP1L1, MT1M, KPNA2, RPS14, IL1RN, SLC23A2, RPS5, STAM2, AHCYL1, MICOS10, CDCA7, CKS2, ETNPPL, MCM6,
PON1, ARL4D, MT2A, DDR1, CPE, SPINT2, RBPMS, ATAD2, HIPK2, CYP3A5, GALE, FNBP1, RCL1, MDFIC, RPSA, WDR91, CPNE1, GSTK1, SORL1, OSTM1, TOP2A, EIF4A1, MT1E, VDAC2, ARL4A,
ARMCX3, NANS, RPL29, MT1F

Gene set: 18820673-Table3
Study: PMID:18820673
Link: http://genesigdb.org/genesigdb/signaturedetail.jsp?signatureId=18820673-Table3
